Set: MARK1
Species: Homo sapiens
Database: Harmonizome dataset Kinase Library Serine Threonine Kinome Atlas
Description: MAP/microtubule affinity-regulating kinase 1.  (NCBI Entrez Gene Database, 4139)
Set type: kinase
Association: substrate-kinase associations from high-thorughput phosphoproteomics data
Measurement: protein phosphorylation by PSPA

Genes (100):
GPR174, PLK1, PFDN4, SAXO6, ISCU, TNS3, EIF4G3, ATF4, BSN, YLPM1, ARHGAP30, KIF23, CDK17, CDK18, GALNT2, PPIP5K1, CLASP1, MAP3K7, MACC1, MYO9A, SENP7, REM2, SPHK2, SKIC2, KCNJ3,
LMO7, SELENON, KIAA1614, SH3BP4, SHROOM4, ZNF609, USP40, SCEL, PIM3, KIF13A, KIF13B, CFTR, NAV1, HDGFL2, TIAM1, RRAD, ZDHHC8, KMT2D, AKAP5, SP140, CERT1, MTMR4, RANBP1, RANBP2, SPTAN1,
TC2N, KCNN3, RASGRP2, GEM, KCTD20, ITSN2, TDP1, HNRNPM, ATAD2, AJM1, JAKMIP2, DSP, DENND1A, KIAA1217, RFFL, NCOA6, KLC2, KLC3, KLC4, DOCK7, FAM91A1, UVSSA, HERC4, TP53I11, JAKMIP1,
SYNE2, SF1, NOP58, NOP56, HECW2, REEP1, REEP3, REEP2, REEP4, EIF3M, INPP5E, AKAP11, RELCH, ARFGEF1, FLNA, HDAC7, RGS10, NUP98, NSUN5, TMCC3, NEK3, CCDC88B, PLA2G4C, MTCL2, SCLT1
